# negative regulation of pre-miRNA processing

Organism: Drosophila melanogaster
Source: Gene Ontology annotations
Aspect: biological process
Evidence codes: IBA biological aspect of ancestor; IMP mutant phenotype

Any process that stops, prevents or reduces the frequency, rate or extent of pre-microRNA processing.

Genes annotated directly (3):
- CG11342 (uncharacterized protein): involved in, IBA
- lin-28 (lin-28): involved in, IMP (has input mir-let7) PMID:24963666
- Tailor (tailor): involved in, IMP PMID:26145176

Identifier: GO:2000632
Synonyms: negative regulation of miRNA maturation; negative regulation of pre-microRNA processing
Parent terms: is a negative regulation of miRNA processing; is a regulation of pre-miRNA processing
Regulates: negatively regulates pre-miRNA processing
